# heparin biosynthetic process (GO:0030210)

Organism: Drosophila melanogaster
Source: FlyEnrichr library GO Biological Process GeneRIF Predicted zscore
Set type: genes predicted for the term from their co-expression with genes already linked to it

Genes (94):
- 18w (18 wheeler)
- ab (abrupt)
- Ace (Acetylcholine esterase)
- Actbeta (Activin-beta)
- AGO1 (Argonaute-1)
- aPKC (atypical protein kinase C)
- beta-Spec (beta Spectrin)
- bowl (brother of odd with entrails limited)
- Cad96Ca (Cadherin 96Ca)
- Cad99C (Cadherin 99C)
- CASK (CASK)
- chn (charlatan)
- Cirl (Calcium-independent receptor for alpha-latrotoxin)
- Cow (Carrier of Wingless)
- Dad (Daughters against dpp)
- dally (division abnormally delayed)
- dlg1 (discs large 1)
- Dll (Distal-less)
- drl (derailed)
- ds (dachsous)
- EcR (Ecdysone receptor)
- ed (echinoid)
- Egfr (Epidermal growth factor receptor)
- elB (elbow B)
- emc (extra macrochaetae)
- Eph (Eph receptor tyrosine kinase)
- esn (espinas)
- ewg (erect wing)
- Fas3 (Fasciclin 3)
- fj (four-jointed)
- fng (fringe)
- ft (fat)
- futsch (futsch)
- fwe (flower)
- fz2 (frizzled 2)
- Galphao (G protein alpha subunit o)
- Gli (Gliotactin)
- hbs (hibris)
- heph (hephaestus)
- inaE (inactivation no afterpotential E)
- Inx2 (Innexin 2)
- Lar (Leukocyte-antigen-related-like)
- Lrrk (Leucine-rich repeat kinase)
- mirr (mirror)
- Nep3 (Neprilysin 3)
- Nf1 (Neurofibromin 1)
- Nlg2 (Neuroligin 2)
- noc (no ocelli)
- Nrg (Neuroglian)
- Nrx-1 (Neurexin 1)
- Nrx-IV (Neurexin IV)
- nSyb (neuronal Synaptobrevin)
- nwk (nervous wreck)
- ogre (optic ganglion reduced)
- Pcf11 (Pcf11 cleavage and polyadenylation factor subunit)
- PKD (Protein Kinase D)
- Plc21C (Phospholipase C at 21C)
- PlexB (Plexin B)
- Psi (P-element somatic inhibitor)
- Ptp10D (Protein tyrosine phosphatase 10D)
- Rab3 (Rab3)
- Rbfox1 (RNA-binding Fox protein 1)
- rg (rugose)
- RhoGAPp190 (Rho GTPase activating protein p190)
- rols (rolling pebbles)
- sano (serrano)
- sas (stranded at second)
- Sdc (Syndecan)
- Sema1a (Semaphorin 1a)
- Sema2b (Semaphorin 2b)
- Ser (Serrate)
- Shal (Shaker cognate l)
- shg (shotgun)
- sick (sickie)
- sinu (sinuous)
- stan (starry night)
- Sxl (Sex lethal)
- Syt1 (Synaptotagmin 1)
- Syt4 (Synaptotagmin 4)
- tara (taranis)
- TBPH (TAR DNA-binding protein-43 homolog)
- Ten-a (Tenascin accessory)
- ths (thisbe)
- tkv (thickveins)
- Tnks (tankyrase)
- Toll-7 (Toll-7)
- toy (twin of eyeless)
- unc-104 (uncoordinated-104)
- unc-13 (unc-13)
- vari (varicose)
- wg (wingless)
- wit (wishful thinking)
- wnd (wallenda)
- Zyx (Zyxin)
